Organism: Homo sapiens
Source: Orphanet rare diseases and associated genes

Associated genes (3):
- ATP6V1B2 (ATPase H+ transporting V1 subunit B2): disease-causing germline mutation(s), PMID:25915598
- KCNH1 (potassium voltage-gated channel subfamily H member 1): disease-causing germline mutation(s), PMID:25915598
- KCNN3 (potassium calcium-activated channel subfamily N member 3): disease-causing germline mutation(s) (gain of function), PMID:31155282

Disease: Zimmermann-Laband syndrome
A rare genetic multiple congenital anomalies syndrome characterized by gingival fibromatosis, coarse facial appearance, and absence or hypoplasia of nails or terminal phalanges of hands and feet.
Identifier: ORPHA:3473
Parent terms: is a Malformation syndrome with odontal and/or periodontal component; is a Multiple congenital anomalies/dysmorphic syndrome-intellectual disability; is a Genetic multiple congenital anomalies/dysmorphic syndrome-intellectual disability; is a Genetic malformation syndrome with odontal and/or periodontal component
